# positive regulation of triglyceride metabolic process

Organism: Homo sapiens
Source: Harmonizome dataset GO Biological Process Annotations 2015
Set type: biological process

Any process that increases the frequency, rate or extent of the chemical reactions and pathways involving triglyceride, any triester of glycerol. (Gene Ontology, GO_0090208)

Genes (17):
- AADAC (arylacetamide deacetylase)
- ABHD5 (abhydrolase domain containing 5, lysophosphatidic acid acyltransferase)
- ACSL6 (acyl-CoA synthetase long chain family member 6)
- APOA1 (apolipoprotein A1)
- APOA5 (apolipoprotein A5)
- APOC2 (apolipoprotein C2)
- CNEP1R1 (CTD nuclear envelope phosphatase 1 regulatory subunit 1)
- CTDNEP1 (CTD nuclear envelope phosphatase 1)
- GPLD1 (glycosylphosphatidylinositol specific phospholipase D1)
- LDLR (low density lipoprotein receptor)
- NR1H2 (nuclear receptor subfamily 1 group H member 2)
- NR1H3 (nuclear receptor subfamily 1 group H member 3)
- PLIN5 (perilipin 5)
- PNPLA2 (patatin like domain 2, triacylglycerol lipase)
- SCARB1 (scavenger receptor class B member 1)
- SREBF1 (sterol regulatory element binding transcription factor 1)
- TCF7L2 (transcription factor 7 like 2)

Link: http://amigo.geneontology.org/amigo/term/GO:0090208
